Compounds and their targets, Probes & Drugs
Organism: Homo sapiens

PD191717: SCN5A (biochemical pActivity 5.92); SCN9A (biochemical pActivity 8.68; cellular pActivity 8.68)
PD190373: SCN5A (biochemical pActivity 5.92; cellular pActivity 5.92); SCN9A (biochemical pActivity 5.7; cellular pActivity 5.7); KCNH2 (biochemical pActivity 5.92)
PD192093: SCN5A (biochemical pActivity 5.92; cellular pActivity 5.92); SCN9A (biochemical pActivity 7.37; cellular pActivity 7.37)
PD191719: SCN5A (biochemical pActivity 5.93; cellular pActivity 5.93); SCN9A (biochemical pActivity 7.68; cellular pActivity 7.68)
PD192140: SCN5A (biochemical pActivity 5.94; cellular pActivity 5.94)
PD192171: SCN5A (biochemical pActivity 5.94; cellular pActivity 5.94)
PD191838: SCN5A (biochemical pActivity 5.94; cellular pActivity 5.94); SCN9A (biochemical pActivity 6.97; cellular pActivity 6.97)
PD189283: SCN5A (biochemical pActivity 5.96; cellular pActivity 5.96); SCN2A (biochemical pActivity 6.12; cellular pActivity 6.12)
PD192208: SCN5A (biochemical pActivity 5.96; cellular pActivity 5.96); SCN9A (biochemical pActivity 6.24; cellular pActivity 6.24)
PD190437: SCN5A (biochemical pActivity 6.0); KCNH2 (biochemical pActivity 4.7); SCN9A (biochemical pActivity 7.4; cellular pActivity 7.4)
PD192050: SCN5A (biochemical pActivity 6.02; cellular pActivity 6.02); SCN9A (biochemical pActivity 6.63)
PD191818: SCN5A (biochemical pActivity 6.02; cellular pActivity 6.02); SCN9A (biochemical pActivity 7.25; cellular pActivity 7.25)
PD190195: SCN5A (biochemical pActivity 6.03)
PD192122: SCN5A (biochemical pActivity 6.03; cellular pActivity 6.03)
PD189713: SCN5A (biochemical pActivity 6.03; cellular pActivity 6.03); SCN9A (biochemical pActivity 7.19; cellular pActivity 7.19)
PD191822: SCN5A (biochemical pActivity 6.03; cellular pActivity 6.03); SCN9A (biochemical pActivity 7.43; cellular pActivity 7.43)
PD192046: SCN5A (biochemical pActivity 6.04; cellular pActivity 6.04); SCN9A (biochemical pActivity 6.58)
PD190256: SCN5A (biochemical pActivity 6.05)
PD191929: SCN5A (biochemical pActivity 6.05)
Sodium Channel inhibitor 1: SCN5A (biochemical pActivity 6.09; cellular pActivity 6.09); SCN9A (biochemical pActivity 6.8; cellular pActivity 6.8); KCNH2 (cellular pActivity 5.25)
PD192166: SCN5A (biochemical pActivity 6.09; cellular pActivity 6.09); SCN9A (biochemical pActivity 7.18; cellular pActivity 7.18)
PD192149: SCN5A (biochemical pActivity 6.0; cellular pActivity 6.0)
PD192124: SCN5A (biochemical pActivity 6.0; cellular pActivity 6.0); CYP3A4 (cellular pActivity 4.78)
PD190443: SCN5A (biochemical pActivity 6.1); SCN9A (biochemical pActivity 7.49; cellular pActivity 7.5)
PD192052: SCN5A (biochemical pActivity 6.11; cellular pActivity 6.12); SCN9A (biochemical pActivity 6.72)
PD190367: SCN5A (biochemical pActivity 6.13); SCN9A (biochemical pActivity 5.96); KCNH2 (biochemical pActivity 5.92)
PD192148: SCN5A (biochemical pActivity 6.18; cellular pActivity 6.18); SCN9A (biochemical pActivity 7.8; cellular pActivity 7.8)
PD189102: SCN5A (biochemical pActivity 6.1; cellular pActivity 6.1); SCN9A (biochemical pActivity 5.66; cellular pActivity 5.66); KCNH2 (biochemical pActivity 5.73)
PD190287: SCN5A (biochemical pActivity 6.24); SCN9A (biochemical pActivity 5.85)
PD192186: SCN5A (biochemical pActivity 6.24; cellular pActivity 6.24); CYP3A4 (cellular pActivity 4.86)
PD189951: SCN5A (biochemical pActivity 6.24; cellular pActivity 6.24); SCN9A (biochemical pActivity 7.26; cellular pActivity 7.26)
PD191821: SCN5A (biochemical pActivity 6.24; cellular pActivity 6.24); SCN9A (biochemical pActivity 8.05; cellular pActivity 8.05)
PD189142: SCN5A (biochemical pActivity 6.25; cellular pActivity 6.25); SCN2A (biochemical pActivity 6.2; cellular pActivity 6.2)
PD190347: SCN5A (biochemical pActivity 6.26); KCNH2 (biochemical pActivity 5.54); SCN9A (biochemical pActivity 5.95)
PD192036: SCN5A (biochemical pActivity 6.28); SCN9A (biochemical pActivity 6.62)
PD192175: SCN5A (biochemical pActivity 6.28; cellular pActivity 6.28)
PD192165: SCN5A (biochemical pActivity 6.28; cellular pActivity 6.28); SCN9A (biochemical pActivity 7.7; cellular pActivity 7.7)
PD192051: SCN5A (biochemical pActivity 6.2; cellular pActivity 6.2)
PD192085: SCN5A (biochemical pActivity 6.32; cellular pActivity 6.32); SCN9A (biochemical pActivity 7.32; cellular pActivity 7.32)
PD192027: SCN5A (biochemical pActivity 6.32; cellular pActivity 6.32); SCN9A (biochemical pActivity 7.43)
